# Abnormal Neural Fold Elevation Formation MP:0004838

Organism: Mus musculus
Source: Enrichr library MGI Mammalian Phenotype Level 4 2024
Set type: genes associated with a phenotype
Resource: http://www.informatics.jax.org/

Genes (10):
- Por (cytochrome p450 oxidoreductase)
- Bcl10 (B cell leukemia/lymphoma 10)
- Csnk2a1 (casein kinase 2, alpha 1 polypeptide)
- Grhl2 (grainyhead like transcription factor 2)
- Hectd1 (HECT domain E3 ubiquitin protein ligase 1)
- Lmo4 (LIM domain only 4)
- Mixl1 (Mix paired-like homeobox)
- Pax3 (paired box 3)
- Smarcc1 (SWI/SNF related BAF chromatin remodeling complex subunit C1)
- Tfap2a (transcription factor AP-2, alpha)
